GO term: chemorepulsion of dopaminergic neuron axon
Species: Homo sapiens
Database: Gene Ontology annotations
Description: The process in which a dopaminergic neuron growth cone is directed to a specific target site in response to a repulsive chemical cue.
Identifier: GO:0036518
Synonyms: chemorepulsion of DA axon
Parent terms: is a chemorepulsion of axon; part of dopaminergic neuron axon guidance
Aspect: biological process
Evidence codes: IEA electronic annotation; ISS sequence or structural similarity

Genes annotated directly (2):
- RYK (receptor like tyrosine kinase): involved in, ISS (occurs in midbrain)
- WNT5A (Wnt family member 5A): involved in, ISS; IEA
